# Ehlers-Danlos syndrome periodontal type 1

Organism: Homo sapiens
Source: Rat Genome Database disease ontology annotations
Evidence codes: EXP inferred from experiment; IAGP association of genotype and phenotype

An Ehlers-Danlos syndrome that is characterized by an Ehlers-Danlos syndrome phenotype combined with severe periodontal inflammation and that has material basis in heterozygous mutation in the C1R gene on chromosome 12p13.

Genes annotated directly (1):
- C1R (complement C1r): EXP from CTD; IAGP from ClinVar; IAGP from OMIM; 2 more

Identifier: DOID:0080986
Synonyms: C1R-RELATED CONDITION; EDS8; EDSPD1; EDS VIII; Ehlers-Danlos Syndrome, Periodontitis Type; Ehlers-Danlos Syndrome, Periodontosis Type
Parent terms: is a autosomal dominant disease; is a Ehlers-Danlos syndrome; is a periodontitis
